Organism: Schizosaccharomyces pombe
Source: PomBase single-locus phenotype annotations

Genes whose perturbation gives this phenotype (1):
- asp1 (inositol hexakisphosphate kinase/inositol pyrophosphate synthase): asp1-H397A (amino_acid_mutation, Not assayed or wild type, microscopy) PMID:27697865

Phenotype: premature mitotic metaphase/anaphase transition
A cellular process phenotype in which the onset of anaphase of the mitotic cell cycle begins earlier than normal.
Identifier: FYPO:0006476
Synonyms: advanced mitotic metaphase/anaphase transition during vegetative growth; premature cell cycle passage through mitotic metaphase-anaphase transition; premature cell cycle progression through mitotic metaphase/anaphase transition; premature metaphase/anaphase transition during mitotic cell cycle; premature mitotic metaphase/anaphase phase transition; premature mitotic metaphase/anaphase transition during vegetative growth
Parent terms: is a abnormal mitotic metaphase/anaphase transition
